cellular response to abiotic stimulus
Candida tropicalis MYA-3404, Gene Ontology annotations

Any process that results in a change in state or activity of a cell (in terms of movement, secretion, enzyme production, gene expression, etc.) as a result of an abiotic (non-living) stimulus.

Identifier: GO:0071214
Parent terms: is a response to abiotic stimulus; is a cellular response to environmental stimulus
Child terms with annotated genes: cellular response to electrical stimulus (2); cellular response to mechanical stimulus (6); cellular response to pH (78); cellular response to osmotic stress (16); cellular response to radiation (8)
Aspect: biological process
Evidence codes: IEA electronic annotation

Genes annotated directly (2):
- CTRG_05905 (TDT family transporter): acts upstream of or within, IEA
- OLE1 (stearoyl-CoA 9-desaturase): acts upstream of or within, IEA

Further genes annotated to more specific terms (105):
PGA59, MNS1, SSU81, CRK1, SKN7, CAS4, SNF2, SLN1, GCN4, DAL81, VPS36, TOP2, UME6, CRZ1, HDA1, BMH1, HYM1, MID1, SSK2, SIT4, MSS11, VPS23, KIC1, CPH2, MP65,
MOB2, TPS2, SUV3, PSD1, SSK1, GPA2, RIM20, ACH1, CBK1, VPS22, CTRG_06205, BUD2, KRE5, YPD1, PBS2, SEF1, SNF7, VPS34, CHS3, DFG16, CUP2, PHR1, CTRG_02571, RAD6, HGC1,
PMT6, RIM13, RIM9, CTN3, CCH1, SRV2, CCN1, SOG2, YAK1, CRZ2, NOT4, HGT12, RBR1, CTRG_04272, HAP2, SUR7, RAD2, CST20, YDJ1, RHR2, VPS20, TCC1, NRG1, RAD52, RFX2,
RIM101, RIM21, KEM1, RAD10, RGD1, SWI1, STP2, CMP1, MDS3, SFL2, PHR2, CSH3, RAD23, SSY1, PMR1, GDA1, PTC8, PMT4, NUP85, INP51, RSR1, ASC1, VPS28, RAD1, HAP43,
HAP5, HOG1, STE11, DUR1,2, RIM8
